Disease: autosomal recessive nonsyndromic deafness 110
Species: Danio rerio
Database: Alliance of Genome Resources disease annotations
Description: An autosomal recessive nonsyndromic deafness characterized by prelingual, bilateral hearing loss that has material basis in homozygous or compound heterozygous mutation in the COCH gene on chromosome 14q12.
Identifier: DOID:0111644
Synonyms: autosomal recessive deafness-110; DFNB110; HEARING LOSS, AUTOSOMAL RECESSIVE 110
Parent terms: is a autosomal recessive nonsyndromic deafness
Evidence codes: IEA electronic annotation

Associated genes (1):
- coch (coagulation factor C homolog, cochlin (Limulus polyphemus)): implicated via orthology, IEA based on COCH (Hsa)
